CHEMBL294120
Homo sapiens, DSigDB

Evidence: Therapeutic Target Database

Inhibitor (7):
PRKCA, PRKCB, PRKCD, PRKCE, PRKCG, PRKCQ, PRKCZ
